Gene set: PMC10140619-mmc5.xlsx-Beta3 ConVsBSL-Gene BHLHE22
Species: Homo sapiens
Database: Enrichr library Rummagene transcription factors
Study: PMC10140619
Set type: gene sets mined from supplementary tables of open-access papers
Resource: https://rummagene.com/

Genes (763):
AAK1, ABCC1, ABL1, ABL2, ACTR2, ACVR1, ACVR1B, ACVR1C, ACVR2A, ACVR2B, ACVRL1, ADCK1, ADCK2, ADCK5, ADK, ADPGK, AGK, AK1, AK2, AK3, AK4, AK4P3, AK5, AK7, AK8,
AK9, AKT1, AKT2, AKT3, ALDH18A1, ALK, ALPK1, ALPK2, ALPK3, AMHR2, ANKK1, ARAF, ARSG, ATM, ATMIN, ATP23, ATR, AURKA, AURKB, AURKC, AXL, BAZ1B, BCKDK, BCR, BLK,
BMP2K, BMPR1A, BMPR1B, BMPR2, BMX, BRAF, BRD2, BRD3, BRD4, BRDT, BRSK1, BRSK2, BTK, BUB1, BUB1B, BUB1B-PAK6, C8orf44-SGK3, CAD, CALM1, CALM3, CAMK1, CAMK1D, CAMK1G, CAMK2A, CAMK2B,
CAMK2D, CAMK2G, CAMK4, CAMKK1, CAMKK2, CAMKV, CARD11, CASK, CCL2, CD2, CDC42BPA, CDC42BPB, CDC42BPG, CDC7, CDK1, CDK10, CDK11A, CDK11B, CDK12, CDK13, CDK14, CDK15, CDK16, CDK17, CDK18,
CDK19, CDK2, CDK20, CDK3, CDK4, CDK5, CDK5R1, CDK6, CDK7, CDK9, CDKL1, CDKL2, CDKL3, CDKL4, CDKL5, CERK, CERKL, CERT1, CHEK1, CHEK2, CHKA, CHKB, CHUK, CIB1, CIB4,
CILK1, CIT, CKB, CKM, CKMT1A, CKMT1B, CKMT2, CKS1B, CKS2, CLK1, CLK2, CLK3, CLK4, CLP1, CMPK1, CMPK2, COASY, COQ8A, COQ8B, CPNE3, CRKL, CROT, CSF1R, CSK, CSNK1A1,
CSNK1D, CSNK1E, CSNK1G1, CSNK1G2, CSNK1G3, CSNK2A1, CSNK2A2, CSNK2A3, CSNK2B, DAPK1, DAPK2, DAPK3, DCAKD, DCK, DCLK1, DCLK2, DCLK3, DDR1, DDR2, DGKA, DGKB, DGKD, DGKE, DGKG, DGKH,
DGKI, DGKK, DGKQ, DGKZ, DGUOK, DLG1, DLG3, DMPK, DOLK, DSTYK, DTYMK, DYRK1A, DYRK1B, DYRK2, DYRK3, DYRK4, EEF2K, EGFR, EIF2AK1, EIF2AK2, EIF2AK3, EIF2AK4, EPHA1, EPHA10, EPHA2,
EPHA3, EPHA4, EPHA5, EPHA6, EPHA7, EPHA8, EPHB1, EPHB2, EPHB3, EPHB4, EPHB6, ERBB2, ERBB3, ERBB4, ERN1, ERN2, ETNK1, ETNK2, EXOSC10, FASTK, FASTKD1, FASTKD2, FASTKD3, FASTKD4, FASTKD5,
FCSK, FER, FES, FGFR1, FGFR2, FGFR3, FGFR4, FGFRL1, FGGY, FGR, FLT1, FLT3, FLT4, FN3K, FN3KRP, FPGT-TNNI3K, FRK, FXN, FYN, GAK, GALK1, GALK2, GCK, GK2, GK5,
GLYCTK, GNE, GRK2, GRK3, GRK4, GRK5, GRK6, GSAP, GSK3A, GSK3B, GTF2H1, GUCY2C, GUCY2D, GUCY2F, GUK1, HASPIN, HCK, HIPK1, HIPK2, HIPK3, HIPK4, HK1, HK2, HK3, HKDC1,
HSPB8, HUNK, HUS1, IDNK, IGF1R, IGFN1, IKBKB, IKBKE, ILK, INSR, INSRR, IP6K1, IP6K2, IP6K3, IPMK, IPPK, IRAK1, IRAK2, IRAK3, IRAK4, ITK, ITPK1, ITPKA, ITPKB, ITPKC,
JAK1, JAK2, JAK3, KALRN, KDR, KHK, KIT, KSR1, KSR2, LAMTOR3, LATS1, LATS2, LCK, LIMK1, LIMK2, LMTK1, LMTK2, LMTK3, LRGUK, LRPPRC, LRRK1, LRRK2, LTK, LYN, MAGI1,
MAGI3, MAK, MAP2K1, MAP2K2, MAP2K3, MAP2K4, MAP2K5, MAP2K6, MAP2K7, MAP3K1, MAP3K10, MAP3K11, MAP3K12, MAP3K13, MAP3K14, MAP3K15, MAP3K19, MAP3K2, MAP3K20, MAP3K3, MAP3K4, MAP3K5, MAP3K6, MAP3K7, MAP3K8,
MAP3K9, MAP4K1, MAP4K2, MAP4K3, MAP4K4, MAP4K5, MAPK1, MAPK10, MAPK11, MAPK12, MAPK13, MAPK14, MAPK15, MAPK3, MAPK4, MAPK6, MAPK7, MAPK8, MAPK9, MAPKAPK2, MAPKAPK3, MAPKAPK5, MARK1, MARK2, MARK3,
MARK4, MAST1, MAST2, MAST3, MAST4, MASTL, MATK, MELK, MERTK, MET, MEX3B, MINK1, MKNK1, MKNK2, MLKL, MOK, MORN1, MORN2, MOS, MPP1, MPP2, MPP3, MPP4, MPP7, MST1,
MST1L, MST1R, MTOR, MUSK, MVK, MYLK, MYLK2, MYLK3, MYLK4, MYO3A, MYO3B, MYT1, N4BP2, NADK, NADK2, NAGK, NEK1, NEK10, NEK11, NEK2, NEK3, NEK4, NEK5, NEK6, NEK7,
NEK8, NEK9, NIM1K, NLK, NME1, NME1-NME2, NME2, NME2P1, NME3, NME4, NME5, NME6, NME7, NME8, NME9, NMRK1, NMRK2, NOL9, NPR1, NPR2, NRBP1, NRBP2, NRK, NTPCR, NTRK1,
NTRK2, NTRK3, NUAK1, NUAK2, NUP62, OBSCN, OSR1, OXSR1, PACSIN1, PAK1, PAK2, PAK3, PAK4, PAK5, PAK6, PALS1, PAN3, PANK1, PANK2, PANK3, PANK4, PAPSS1, PAPSS2, PASK, PBK,
PCK1, PCK2, PDGFRA, PDGFRB, PDGFRL, PDIK1L, PDK1, PDK2, PDK3, PDK4, PDPK1, PDPK2P, PDXK, PEAK1, PFKFB1, PFKFB2, PFKFB3, PFKFB4, PFKL, PFKM, PFKP, PGK1, PGK2, PGM2L1, PHKA1,
PHKA2, PHKB, PHKG1, PHKG2, PI4K2A, PI4K2B, PI4KA, PI4KB, PIK3C2A, PIK3C2B, PIK3C2G, PIK3C3, PIK3CA, PIK3CB, PIK3CD, PIK3CG, PIK3R1, PIK3R3, PIK3R4, PIK3R5, PIKFYVE, PIM1, PIM2, PIM3, PINK1,
PIP4K2A, PIP4K2B, PIP4K2C, PIP5K1A, PIP5K1B, PIP5K1C, PIP5KL1, PKD1, PKD2, PKDCC, PKLR, PKM, PKMYT1, PKN1, PKN2, PKN3, PLAU, PLK1, PLK2, PLK3, PLK4, PLK5, PLXNA3, PLXNA4, PMVK,
PNCK, PNKP, POMK, PPIP5K1, PPIP5K2, PRAG1, PRKAA1, PRKAA2, PRKAB1, PRKAB2, PRKACA, PRKACB, PRKAG1, PRKAG2, PRKAG3, PRKAR1A, PRKAR1B, PRKAR2A, PRKAR2B, PRKCA, PRKCB, PRKCD, PRKCE, PRKCG, PRKCH,
PRKCI, PRKCQ, PRKCZ, PRKD1, PRKD2, PRKD3, PRKDC, PRKG1, PRKG2, PRKRA, PRKX, PRKY, PRP4K, PRPS1, PRPS1L1, PRPS2, PSKH1, PTK2, PTK2B, PTK6, PTK7, PXK, RAB11FIP5, RAF1, RBKS,
RET, RFK, RIOK1, RIOK2, RIOK3, RIPK1, RIPK2, RIPK3, RIPK4, RNASEL, ROCK1, ROCK2, ROR1, ROR2, ROS1, RP2, RPS6KA1, RPS6KA2, RPS6KA3, RPS6KA4, RPS6KA5, RPS6KA6, RPS6KB1, RPS6KB2, RPS6KC1,
RPS6KL1, RSKR, RYK, SBK1, SBK2, SBK3, SCYL1, SCYL2, SCYL3, SEPHS2, SGK1, SGK2, SGK3, SH3BP4, SH3BP5, SH3BP5L, SHPK, SIK1, SIK2, SIK3, SLAMF6, SLK, SMG1, SNRK, SNX16,
SPEG, SPHK1, SPHK2, SRC, SRM, SRMS, SRPK1, SRPK2, SRPK3, STK10, STK11, STK16, STK17B, STK24, STK25, STK26, STK3, STK31, STK32A, STK32B, STK32C, STK33, STK35, STK36, STK38L,
STK39, STK4, STK40, STKLD1, STRADA, STRADB, STYK1, SYK, TAB1, TAF1, TAF1L, TAF9, TAOK1, TAOK2, TAOK3, TBCK, TBK1, TEC, TEK, TESK1, TESK2, TEX14, TGFBR1, TGFBR2, TGFBR3,
TIE1, TJP2, TK1, TK2, TKFC, TLK1, TLK2, TNIK, TNK1, TNK2, TNNI3K, TP53RK, TPD52L3, TPK1, TPR, TPTEP2-CSNK1E, TRIB1, TRIB2, TRIB3, TRIM24, TRIM27, TRIM28, TRIM33, TRIO, TRPM6,
TRPM7, TRRAP, TSSK1A, TSSK1B, TSSK2, TSSK3, TSSK4, TSSK6, TTBK1, TTBK2, TTK, TTN, TWF1, TWF2, TXK, TYK2, TYRO3, UCK1, UCK2, UCKL1, UHMK1, ULK1, ULK2, ULK3, ULK4,
VRK1, VRK2, VRK3, WEE1, WEE2, WHR1, WNK1, WNK2, WNK3, WNK4, XYLB, YES1, ZAP70
